bone trabecula morphogenesis
Homo sapiens, Gene Ontology annotations

The process of shaping a trabecula in bone. A trabecula is a tissue element in the form of a small beam, strut or rod.

Identifier: GO:0061430
Parent terms: is a trabecula morphogenesis
Child terms with annotated genes: bone trabecula formation (1)
Aspect: biological process
Evidence codes: IEA electronic annotation; ISS sequence or structural similarity

Genes annotated directly (2):
- SEMA4D (semaphorin 4D): involved in, ISS; IEA
- RHOA (ras homolog family member A): involved in, ISS; IEA

Further genes annotated to more specific terms (1):
FBN2
